Organism: Sus scrofa
Source: Gene Ontology annotations
Aspect: cellular component
Evidence codes: IEA electronic annotation

Genes annotated directly (1):
- IDH3A: part of, IEA

GO term: isocitrate dehydrogenase complex (NAD+)
Complex that possesses isocitrate dehydrogenase (NAD+) activity.
Identifier: GO:0045242
Parent terms: is a tricarboxylic acid cycle heteromeric enzyme complex; is a oxidoreductase complex
